Anti-liver cytosolic antigen type 1 antibody positivity
Homo sapiens, Human Phenotype Ontology gene annotations

The presence of autoantibodies (immunoglobulins) in the serum that react against a 60-kd peptide contained in the liver cytosolic fraction.

Identifier: HP:0030909
Synonyms: Anti-liver cytosol antibody-1 positivity
Parent terms: is a Autoimmune antibody positivity

Genes with this phenotype in their diseases (1):
- FOXP3 (forkhead box P3): Immune dysregulation-polyendocrinopathy-enteropathy-X-linked syndrome (ORPHA:37042, occasional)
